# positive regulation of cardioblast differentiation (GO:0051891)

Organism: Rattus norvegicus
Source: miEAA, GO Annotations indirect mature

microRNAs (2):
- rno-miR-200a-3p
- rno-miR-1-3p
